# abolished protein autophosphorylation during vegetative growth

Organism: Schizosaccharomyces pombe
Source: PomBase single-locus phenotype annotations

A cellular process phenotype observed in the vegetative growth phase of the life cycle in which the autophosphorylation of one or more specific proteins, or of specific protein sites, does not occur. Protein autophosphorylation is the phosphorylation by a protein of one or more of its own amino acid residues, or residues on an identical protein.

Genes whose perturbation gives this phenotype (7):
- nak1 (PAK-like kinase Nak1): nak1-125 (amino_acid_mutation, Not assayed or wild type, microscopy) PMID:16096637
- srk1 (MAPK-activated protein kinase Srk1): srk1-K153A (amino_acid_mutation, Not assayed or wild type, Enzyme assay data) PMID:12080074
- gcn2 (eIF2 alpha kinase Gcn2): gcn2-T818A,T823A (amino_acid_mutation, Not assayed or wild type, Western blot assay) PMID:23671279; gcn2-K585R (amino_acid_mutation, Not assayed or wild type, Western blot assay) PMID:23671279
- cpc2 (40S ribosomal protein RACK1): cpc2-W43* (partial_amino_acid_deletion, Null, Western blot assay) PMID:23671279; cpc2delta (deletion, Western blot assay) PMID:23671279
- cmk2 (MAPK-activated protein kinase Cmk2): cmk2-K94A (amino_acid_mutation, Not assayed or wild type, Enzyme assay data) PMID:12135745
- cds1 (replication checkpoint kinase cds1): cds1-R64A,N107A,D312E (amino_acid_mutation, Not assayed or wild type, Enzyme assay data) PMID:16618806
- pat1 (serine/threonine protein kinase Ran1/Pat1): ran1-K47R (amino_acid_mutation, Not assayed or wild type, Enzyme assay data) PMID:8945514

Identifier: FYPO:0003020
Synonyms: protein autophosphorylation abolished during vegetative growth
Parent terms: is a abolished protein modification during vegetative growth; is a abnormal protein phosphorylation during vegetative growth; is a abolished protein phosphorylation; is a abnormal protein autophosphorylation during vegetative growth
Child terms with annotated genes: abolished protein autophosphorylation during cellular response to DNA damage (1)
